# leading strand elongation

Organism: Aspergillus nidulans FGSC A4
Source: Gene Ontology annotations
Aspect: biological process
Evidence codes: IBA biological aspect of ancestor; IEA electronic annotation

The process in which an existing DNA strand is extended continuously in a 5' to 3' direction by activities including the addition of nucleotides to the 3' end of the strand, complementary to an existing template, as part of DNA replication. Leading strand elongation proceeds in the same direction as the replication fork.

Genes annotated directly: involved in, IBA (4):
cbfA pol2 ANIA_10076 ANIA_10755

Genes annotated directly: involved in, IEA (4):
ANIA_02969, ANIA_06300, ANIA_06303, ANIA_08064

Identifier: GO:0006272
Parent terms: is a DNA strand elongation involved in DNA replication
